protein-containing complex destabilizing activity
Drosophila melanogaster, Gene Ontology annotations

A molecular function that involves direct binding to one of the subunits of a protein-containing complex and promoting the dissociation of one or many subunits. This often happens by changing the conformation of the protein being bound, which decreases its affinity for the rest of the complex.

Identifier: GO:0140776
Parent terms: is a molecular_function
Child terms with annotated genes: ATP-dependent protein disaggregase activity (1); microtubule destabilizing activity (5)
Aspect: molecular function
Evidence codes: IBA biological aspect of ancestor

Genes annotated directly (1):
- Notum (notum): enables, IBA

Further genes annotated to more specific terms (6):
- CG10793 (uncharacterized protein)
- Fign (Fidgetin)
- kat-60L1 (katanin p60-like 1)
- Kat60 (Katanin 60)
- spas (spastin)
- Vps4 (Vacuolar protein sorting 4)
